# primary progressive multiple sclerosis

Organism: Homo sapiens
Source: Rat Genome Database disease ontology annotations
Evidence codes: IAGP association of genotype and phenotype; IEP expression pattern; ISO sequence orthology

A multiple sclerosis that is characterized by steady worsening of neurologic functioning, without any distinct relapses or periods of remission. The rate of progression may vary over time, with occasional plateaus or temporary improvements, but the progression is continuous.

Genes annotated directly (11):
- HLA-DQB1 (major histocompatibility complex, class II, DQ beta 1): severity, IAGP PMID:19616314
- ADAMTS14 (ADAM metallopeptidase with thrombospondin type 1 motif 14): IAGP PMID:15913795
- IL4R (interleukin 4 receptor): IAGP PMID:11164908
- SHH (sonic hedgehog signaling molecule): IEP PMID:12926841
- HLA-DRB1 (major histocompatibility complex, class II, DR beta 1): severity, IAGP PMID:19616314
- MMP9 (matrix metallopeptidase 9): IEP PMID:14504963
- IGFBP3 (insulin like growth factor binding protein 3): disease progression, IEP PMID:15732261
- GC (GC vitamin D binding protein): IEP PMID:20093204
- BCHE (butyrylcholinesterase): IEP PMID:20122907
- GRN (granulin precursor): IEP PMID:21613335 | susceptibility, IAGP PMID:20463744
- CD274 (CD274 molecule): severity, ISO PMID:21494618

Identifier: DOID:0050784
Synonyms: PPMS; primary-progressive MS; progressive remittent multiple sclerosis
Parent terms: is a multiple sclerosis
